Organism: Homo sapiens
Source: DisGeNET, all sources
Class: Neoplastic Process

Score 0.3 or more (5):
GH1, AIP, GNAS, PRL, GPR101

Score 0.1 to 0.3 (2):
MEN1 SST

Score below 0.1, mostly text-mined (53):
- IGF1 (insulin like growth factor 1)
- GHRH (growth hormone releasing hormone)
- SSTR2 (somatostatin receptor 2)
- SSTR5 (somatostatin receptor 5)
- SLC20A1 (solute carrier family 20 member 1)
- POU1F1 (POU class 1 homeobox 1)
- AHR (aryl hydrocarbon receptor)
- EGF (epidermal growth factor)
- GHR (growth hormone receptor)
- POMC (proopiomelanocortin)
- PRKAR1A (protein kinase cAMP-dependent type I regulatory subunit alpha)
- ESRP1 (epithelial splicing regulatory protein 1)
- APCS (amyloid P component, serum)
- ARG2 (arginase 2)
- CDKN2A (cyclin dependent kinase inhibitor 2A)
- ESR2 (estrogen receptor 2)
- FGFR4 (fibroblast growth factor receptor 4)
- MTOR (mechanistic target of rapamycin kinase)
- GDNF (glial cell derived neurotrophic factor)
- GHRHR (growth hormone releasing hormone receptor)
- GHSR (growth hormone secretagogue receptor)
- GSM1 (geniospasm 1)
- IL6 (interleukin 6)
- JAK2 (Janus kinase 2)
- NF1 (neurofibromin 1)
- PITX2 (paired like homeodomain 2)
- PKD1 (polycystin 1, transient receptor potential channel interacting)
- PLAGL1 (PLAG1 like zinc finger 1)
- PRKACB (protein kinase cAMP-activated catalytic subunit beta)
- PTPRF (protein tyrosine phosphatase receptor type F)
- BRD2 (bromodomain containing 2)
- RORC (RAR related orphan receptor C)
- SDHD (succinate dehydrogenase complex subunit D)
- SFRP4 (secreted frizzled related protein 4)
- SSTR3 (somatostatin receptor 3)
- STAT3 (signal transducer and activator of transcription 3)
- SYT1 (synaptotagmin 1)
- TRH (thyrotropin releasing hormone)
- TRHR (thyrotropin releasing hormone receptor)
- CXCR4 (C-X-C motif chemokine receptor 4)
- USP8 (ubiquitin specific peptidase 8)
- PTTG1 (PTTG1 regulator of sister chromatid separation, securin)
- KL (klotho)
- BCL2L11 (BCL2 like 11)
- WIF1 (Wnt inhibitory factor 1)
- COASY (Coenzyme A synthase)
- RASSF3 (Ras association domain family member 3)
- ZACN (zinc activated ion channel)
- MIR185 (microRNA 185)
- MIR21 (microRNA 21)
- MIR423 (microRNA 423)
- MIR410 (microRNA 410)
- HEPN1 (hepatocellular carcinoma, down-regulated 1)

Disease: Growth Hormone-Secreting Pituitary Adenoma
UMLS: C0346302
